# GAGAUGA

Organism: Rattus norvegicus
Source: miEAA, miRBase Seed family mature

microRNAs (1):
rno-miR-143-3p
